Organism: Danio rerio
Source: FishEnrichr library GO Biological Process GeneRIF
Set type: genes linked to the term through PubMed papers that mention both

Genes (9):
amh fgf24 gsdf ifitm1 ifitm5 igf3 ptmaa ptmab shha

Gene list: regulation of germ cell proliferation (GO:1905936)
